microRNA set: mir-133
Species: Rattus norvegicus
Database: miEAA, miRBase Family precursor

microRNAs (3):
rno-mir-133a rno-mir-133b rno-mir-133c
